# pontocerebellar hypoplasia type 2E

Organism: Rattus norvegicus
Source: Alliance of Genome Resources disease annotations
Evidence codes: IEA electronic annotation

A pontocerebellar hypoplasia that is characterized by profoundly impaired intellectual development, progressive microcephaly, spasticity, and early-onset epilepsy that has material basis in compound heterozygous mutation in the VPS53 gene on chromosome 17p13.

Associated genes (1):
- Vps53 (VPS53 subunit of GARP complex): implicated via orthology, IEA based on VPS53 (Hsa), VPS53 (Sce)

Identifier: DOID:0060271
Synonyms: PCH2E
Parent terms: is a autosomal recessive disease; is a pontocerebellar hypoplasia type 2
